Organism: Homo sapiens
Source: Harmonizome dataset HMDB Metabolites of Enzymes
Set type: metabolite
Association: protein-metabolite associations by manual literature curation
Measurement: association by literature curation

Genes (39):
- B3GALT5 (beta-1,3-galactosyltransferase 5)
- B3GNT5 (UDP-GlcNAc:betaGal beta-1,3-N-acetylglucosaminyltransferase 5)
- CD1A (CD1a molecule)
- CD1B (CD1b molecule)
- CD1C (CD1c molecule)
- CD1D (CD1d molecule)
- CD1E (CD1e molecule)
- CPTP (ceramide-1-phosphate transfer protein)
- GBA2 (glucosylceramidase beta 2)
- GBGT1 (globoside alpha-1,3-N-acetylgalactosaminyltransferase 1 (FORS blood group))
- GLTP (glycolipid transfer protein)
- GLTPD2 (glycolipid transfer protein domain containing 2)
- GM2A (ganglioside GM2 activator)
- GPAA1 (glycosylphosphatidylinositol anchor attachment 1)
- LBP (lipopolysaccharide binding protein)
- NPC2 (NPC intracellular cholesterol transporter 2)
- PIGA (phosphatidylinositol glycan anchor biosynthesis class A)
- PIGB (phosphatidylinositol glycan anchor biosynthesis class B)
- PIGC (phosphatidylinositol glycan anchor biosynthesis class C)
- PIGF (phosphatidylinositol glycan anchor biosynthesis class F)
- PIGG (phosphatidylinositol glycan anchor biosynthesis class G (EMM blood group))
- PIGH (phosphatidylinositol glycan anchor biosynthesis class H)
- PIGK (phosphatidylinositol glycan anchor biosynthesis class K)
- PIGL (phosphatidylinositol glycan anchor biosynthesis class L)
- PIGM (phosphatidylinositol glycan anchor biosynthesis class M)
- PIGN (phosphatidylinositol glycan anchor biosynthesis class N)
- PIGO (phosphatidylinositol glycan anchor biosynthesis class O)
- PIGP (phosphatidylinositol glycan anchor biosynthesis class P)
- PIGQ (phosphatidylinositol glycan anchor biosynthesis class Q)
- PIGS (phosphatidylinositol glycan anchor biosynthesis class S)
- PIGT (phosphatidylinositol glycan anchor biosynthesis class T)
- PIGU (phosphatidylinositol glycan anchor biosynthesis class U)
- PIGV (phosphatidylinositol glycan anchor biosynthesis class V)
- PIGW (phosphatidylinositol glycan anchor biosynthesis class W)
- PIGX (phosphatidylinositol glycan anchor biosynthesis class X)
- PIGY (phosphatidylinositol glycan anchor biosynthesis class Y)
- PIGZ (phosphatidylinositol glycan anchor biosynthesis class Z (Gwada blood group))
- PLEKHA8 (pleckstrin homology domain containing A8)
- PLEKHA8P1 (pleckstrin homology domain containing A8 pseudogene 1)

Set: Ganglioside GD1b (d18:0/18:1(9Z))
Link: http://www.hmdb.ca/metabolites/HMDB11812
